Organism: Homo sapiens
Source: miEAA, miRPathDB GO Molecular function mature

microRNAs (1):
hsa-miR-5189-3p

microRNA set: obsolete glycoprotein transmembrane transporter activity
